Curated Gene Ontology annotations of one organism
Evidence codes: ISS sequence or structural similarity

S-(hydroxymethyl)glutathione dehydrogenase (NAD+) activity (molecular function, GO:0106322)
- FDH1 (S-(hydroxymethyl)glutathione dehydrogenase): enables, ISS

S-(hydroxymethyl)glutathione dehydrogenase (NADP+) activity (molecular function, GO:0106321)
- FDH1: enables, ISS

S-nitrosoglutathione reductase (NADH) activity (molecular function, GO:0080007)
- FDH1: enables, ISS

alcohol dehydrogenase (NAD+) activity (molecular function, GO:0004022)
- FDH1: enables, ISS

cysteine desulfurase activity (molecular function, GO:0031071)
- SPL1 (Cysteine desulfurase): enables, ISS

galactokinase activity (molecular function, GO:0004335)
- GAL1 (Galactokinase): enables, ISS

phosphoglycerate kinase activity (molecular function, GO:0004618)
- PGK1 (Phosphoglycerate kinase): enables, ISS

cytoplasm (cellular component, GO:0005737)
- PGK1: located in, ISS

mitochondrion (cellular component, GO:0005739)
- PGK1: located in, ISS
- SPL1: located in, ISS

nucleus (cellular component, GO:0005634)
- SPL1: located in, ISS

Organism: Candida maltosa
